Organism: Homo sapiens
Source: Enrichr library Rummagene signatures
Set type: gene sets mined from supplementary tables of open-access papers
Resource: https://rummagene.com/

Labelled up (108):
- ABHD8 (abhydrolase domain containing 8)
- ACTA1 (actin alpha 1, skeletal muscle)
- ACVRL1 (activin A receptor like type 1)
- ADAMTS2 (ADAM metallopeptidase with thrombospondin type 1 motif 2)
- ADAP2 (ArfGAP with dual PH domains 2)
- ADGRL4 (adhesion G protein-coupled receptor L4)
- AIFM3 (AIF family member 3)
- ARHGAP20 (Rho GTPase activating protein 20)
- ARHGAP25 (Rho GTPase activating protein 25)
- ARMC2 (armadillo repeat containing 2)
- ART4 (ADP-ribosyltransferase 4 (inactive) (Dombrock blood group))
- BAMBI (BMP and activin membrane bound inhibitor)
- BEST3 (bestrophin 3)
- CA2 (carbonic anhydrase 2)
- CD109 (CD109 molecule)
- CDH5 (cadherin 5)
- CFAP58 (cilia and flagella associated protein 58)
- CLCN1 (chloride voltage-gated channel 1)
- CNIH3 (cornichon family AMPA receptor auxiliary protein 3)
- COL15A1 (collagen type XV alpha 1 chain)
- COL6A2 (collagen type VI alpha 2 chain)
- CORO2A (coronin 2A)
- CRB2 (crumbs cell polarity complex component 2)
- CYP11A1 (cytochrome P450 family 11 subfamily A member 1)
- DLL4 (delta like canonical Notch ligand 4)
- DMRT1 (doublesex and mab-3 related transcription factor 1)
- DNAI7 (dynein axonemal intermediate chain 7)
- ESR2 (estrogen receptor 2)
- EVA1A (eva-1 homolog A, regulator of programmed cell death)
- F2RL2 (coagulation factor II thrombin receptor like 2)
- FAM20A (FAM20A golgi associated secretory pathway pseudokinase)
- FES (FES proto-oncogene, tyrosine kinase)
- FLT1 (fms related receptor tyrosine kinase 1)
- FOXN1 (forkhead box N1)
- GABRB3 (gamma-aminobutyric acid type A receptor subunit beta3)
- GABRG3 (gamma-aminobutyric acid type A receptor subunit gamma3)
- GALNT9 (polypeptide N-acetylgalactosaminyltransferase 9)
- GPC3 (glypican 3)
- GPR146 (G protein-coupled receptor 146)
- GYS2 (glycogen synthase 2)
- HHEX (hematopoietically expressed homeobox)
- HNF4G (hepatocyte nuclear factor 4 gamma)
- HPSE (heparanase)
- HS3ST2 (heparan sulfate-glucosamine 3-sulfotransferase 2)
- IL22RA1 (interleukin 22 receptor subunit alpha 1)
- KCNC2 (potassium voltage-gated channel subfamily C member 2)
- KLHL32 (kelch like family member 32)
- KLHL6 (kelch like family member 6)
- LAMA3 (laminin subunit alpha 3)
- LIX1 (limb and CNS expressed 1)
- LRRC7 (leucine rich repeat containing 7)
- MAP3K7CL (MAP3K7 C-terminal like)
- MAP3K9 (mitogen-activated protein kinase kinase kinase 9)
- MB (myoglobin)
- MECOM (MDS1 and EVI1 complex locus)
- MGAT4C (MGAT4 family member C)
- MOV10 (Mov10 RNA helicase)
- MYOD1 (myogenic differentiation 1)
- MYOM3 (myomesin 3)
- NEB (nebulin)
- NFE2L1 (NFE2 like bZIP transcription factor 1)
- NSUN7 (NOP2/Sun RNA methyltransferase family member 7)
- ODF2L (outer dense fiber of sperm tails 2 like)
- OPRL1 (opioid related nociceptin receptor 1)
- OVOL2 (ovo like zinc finger 2)
- PLA1A (phospholipase A1 member A)
- PLVAP (plasmalemma vesicle associated protein)
- PPP1R9A (protein phosphatase 1 regulatory subunit 9A)
- QRFPR (pyroglutamylated RFamide peptide receptor)
- RAB38 (RAB38, member RAS oncogene family)
- RAC2 (Rac family small GTPase 2)
- RBPMS2 (RNA binding protein, mRNA processing factor 2)
- RDH10 (retinol dehydrogenase 10)
- RFX4 (regulatory factor X4)
- RNF19B (ring finger protein 19B)
- RNF213 (ring finger protein 213)
- RNF44 (ring finger protein 44)
- SCARF1 (scavenger receptor class F member 1)
- SGIP1 (SH3GL interacting endocytic adaptor 1)
- SH2D4A (SH2 domain containing 4A)
- SH3TC1 (SH3 domain and tetratricopeptide repeats 1)
- SLAIN1 (SLAIN family member 1)
- SLC18A2 (solute carrier family 18 member A2)
- SLC24A2 (solute carrier family 24 member 2)
- SLC28A3 (solute carrier family 28 member 3)
- SLCO3A1 (solute carrier organic anion transporter family member 3A1)
- SMYD1 (SET and MYND domain containing 1)
- SNTG2 (syntrophin gamma 2)
- SPTBN5 (spectrin beta, non-erythrocytic 5)
- SULT1C3 (sulfotransferase family 1C member 3)
- SULT1C4 (sulfotransferase family 1C member 4)
- SYCP2 (synaptonemal complex protein 2)
- SYK (spleen associated tyrosine kinase)
- SYNDIG1L (synapse differentiation inducing 1 like)
- SYT14 (synaptotagmin 14)
- TAGLN (transgelin)
- TEK (TEK receptor tyrosine kinase)
- TMEM117 (transmembrane protein 117)
- TMEM196 (transmembrane protein 196)
- TMPRSS11D (transmembrane serine protease 11D)
- TRPM6 (transient receptor potential cation channel subfamily M member 6)
- TTLL2 (tubulin tyrosine ligase like 2)
- TTN (titin)
- UNC93A (unc-93 homolog A)
- UPB1 (beta-ureidopropionase 1)
- VIP (vasoactive intestinal peptide)
- VNN1 (vanin 1)
- WNT2B (Wnt family member 2B)

Gene list: PMC5728719-elife-28415-fig2-data1.xlsx-13 Front V 13 Leader DE Up txt-Name
Study: PMC5728719
